Organism: Mus musculus
Source: singleCellBase
Tissue: Embryos

Markers, PMID 30787436 (3):
- Mesp1 (mesoderm posterior 1)
- Lefty2 (left-right determination factor 2)
- Mesp2 (mesoderm posterior 2)

Cell type: Nascent mesoderm, Embryos
Papers: A single-cell molecular map of Mouse gastrulation and early organogenesis
